Organism: Gallus gallus
Source: Gene Ontology annotations
Aspect: biological process
Evidence codes: IEA electronic annotation

Genes annotated directly (3):
- CTNND1 (catenin delta 1): involved in, IEA
- INPP5K (inositol polyphosphate-5-phosphatase K): involved in, IEA
- PRKCB (protein kinase C beta): involved in, IEA

Further genes annotated to more specific terms (9):
APPL2 CERS1 ENPP1 GPR50 GRB10 LOC107049501 MTNR1A MTNR1B PID1

GO term: negative regulation of D-glucose transmembrane transport
Any process that decreases the frequency, rate or extent of glucose transport across a membrane. Glucose transport is the directed movement of the hexose monosaccharide glucose into, out of or within a cell, or between cells, by means of some agent such as a transporter or pore.
Identifier: GO:0010829
Synonyms: negative regulation of glucose transmembrane transport
Parent terms: is a regulation of D-glucose transmembrane transport; is a negative regulation of transmembrane transport
Regulates: negatively regulates D-glucose transmembrane transport
Child terms with annotated genes: negative regulation of D-glucose import across plasma membrane (9)
